Organism: Rattus norvegicus
Source: miEAA, GO Annotations indirect mature

microRNAs (2):
rno-miR-145-5p, rno-miR-31a-5p

microRNA set: cell-cell signaling via exosome (GO:0099156)
